Organism: Homo sapiens
Source: KEA3, ARCHS4.coexp library
Content: genes co-expressed with the kinase across public RNA-seq samples

Co-expressed genes (300):
ABHD17A, AKT1, AKT1S1, ALYREF, ANAPC2, ANKRD52, AP1S1, AP2A1, AP3D1, APH1A, ARFGAP1, ARHGDIA, ARHGEF18, ARHGEF2, ATAD3A, ATN1, ATP13A1, ATP6V0C, ATXN2L, ATXN7L3, B4GALT2, BAG6, BAX, BCAR1, BCL9L,
BSG, BTBD2, CAPN1, CAPN15, CAPNS1, CARM1, CCAR2, CCDC71, CD151, CDC34, CDC37, CENPB, CHERP, CHMP4B, CHPF2, CIZ1, CLASRP, CLCN7, CLPTM1, CLUH, CNOT3, CORO1B, CPSF1, CPTP, CSK,
CSNK1G2, CTBP1, CTDNEP1, CTDSP1, DAPK3, DAZAP1, DCAF15, DDX54, DGCR2, DGKZ, DHX34, DLST, DNAJC5, DNM2, DUS1L, DVL1, EEF2, EFHD2, EHBP1L1, EIF4G1, ELK1, EML3, EPN1, ERF, ERGIC1,
ESRRA, FASTK, FBRS, FBRSL1, FBXL19, FBXW5, FLII, GAK, GANAB, GATAD2A, GIPC1, GIT1, GNA11, GNAI2, GNB1, GNB2, GRINA, GRK2, GRK6, GSK3A, H1-10, H2AX, HDAC10, HDAC7, HDGF,
HIRA, HNRNPL, HNRNPUL1, HNRNPUL2-BSCL2, HSF1, IMPDH1, INF2, INO80E, INPPL1, INTS1, IRAK1, IRF2BP1, ISY1-RAB43, ITPK1, KDM5C, KHSRP, KIAA2013, KIF1C, KLF16, KMT2B, LASP1, LDB1, LEMD2, LMF2, LMNB2,
LONP1, LRFN4, LRP10, LSM14B, LZTS2, MAP2K7, MAP3K11, MAP7D1, MAPKAPK2, MARK2, MAZ, MBD3, MBOAT7, MED25, MGAT4B, MGRN1, MIB2, MID1IP1, MINK1, MKNK2, MLLT1, MOGS, MTA1, MTA2, MVP,
MXD4, MYH9, MYO9B, NACC1, NADK, NCLN, NCOR2, NDOR1, NELFB, NEURL4, NFE2L1, NIBAN2, NOP53, NUCB1, OGDH, OGFR, P4HB, PACS1, PBX2, PCNX3, PDLIM7, PES1, PFKL, PGAP6, PHC2,
PHRF1, PIEZO1, PIK3R2, PIP5K1C, PITPNM1, PKN1, PLCB3, PLEKHM2, PNPLA6, POLD1, POLRMT, PPDPF, PPP1R12C, PPP1R14B, PPP1R9B, PPP6R1, PRKACA, PRKCSH, PRR12, PRRC2A, PSMD3, PTGES2, PTMS, PTOV1, PTPA,
PTPN23, PXN, RAB1B, RAB35, RAB5C, RABL6, RANGAP1, RARA, RAVER1, REPIN1, REXO1, RFNG, RNF187, RPL28, RPL8, RPS6KA4, RPS9, RXRA, SART1, SBF1, SBNO2, SCAF1, SCRIB, SCYL1, SDF4,
SEPTIN9, SF1, SF3A2, SH3BP1, SH3BP5L, SH3GL1, SLC16A3, SLC27A4, SLC2A4RG, SLC38A10, SLC4A2, SMARCD2, SMG5, SNRNP70, SREBF1, SREBF2, SSBP4, STK11, STK40, STRN4, STUB1, SYMPK, SZRD1, TAOK2, TBC1D10B,
TCF3, TELO2, TFE3, TGFB1, THOP1, TKT, TLE5, TMEM184B, TMEM259, TMUB1, TNRC18, TPRN, TRAF7, TRIM28, TSPAN17, TTLL12, TYK2, U2AF2, UBA1, UBALD1, UBALD2, UBE2M, UBTF, UBXN6, ULK1,
UPF1, USF2, USP19, USP5, VARS1, VASP, WDR1, WDR81, WDTC1, WIZ, XAB2, XPO6, YKT6, ZBTB7B, ZC3H7B, ZDHHC8, ZMIZ2, ZNF316, ZNF358, ZNF598, ZNF768, ZNF777, ZNF787, ZNF865, ZYX

Kinase: MAP2K2 (mitogen-activated protein kinase kinase 2)
